Disease: drug allergy
Species: Saccharomyces cerevisiae S288C
Database: Alliance of Genome Resources disease annotations
Description: An allergic disease that is triggered by a drug.
Identifier: DOID:0060500
Synonyms: Drug Allergies; Drug Hypersensitivities; Drug Hypersensitivity
Parent terms: is a allergic disease; is a Drug-Related Side Effects and Adverse Reactions
Child terms with annotated genes: aspirin-induced respiratory disease (4)
Evidence codes: IEA electronic annotation

Associated genes (5):
- SSA4 (Hsp70 family chaperone SSA4): implicated via orthology, IEA based on HSPA1L (Hsa)
- GTT2 (glutathione transferase GTT2): implicated via orthology, IEA based on GSTT1 (Hsa)
- SSA3 (Hsp70 family ATPase SSA3): implicated via orthology, IEA based on HSPA1L (Hsa)
- SSA2 (Hsp70 family chaperone SSA2): implicated via orthology, IEA based on HSPA1L (Hsa)
- SSA1 (Hsp70 family ATPase SSA1): implicated via orthology, IEA based on HSPA1L (Hsa)
